negative regulation of cell growth
Aspergillus nidulans FGSC A4, Gene Ontology annotations

Any process that stops, prevents, or reduces the frequency, rate, extent or direction of cell growth.

Identifier: GO:0030308
Synonyms: down regulation of cell growth; down-regulation of cell growth; downregulation of cell growth
Parent terms: is a regulation of cell growth; is a negative regulation of growth; is a negative regulation of cellular process
Regulates: negatively regulates cell growth
Aspect: biological process
Evidence codes: IEA electronic annotation

Genes annotated directly (1):
- capA (adenylate cyclase-binding protein): involved in, IEA
